Organism: Aspergillus nidulans FGSC A4
Source: Gene Ontology annotations
Aspect: biological process
Evidence codes: IBA biological aspect of ancestor

Genes annotated directly (1):
- ANIA_10407 (ZZ type zinc finger domain protein): involved in, IBA

GO term: protein targeting to vacuole involved in autophagy
The process of directing proteins towards the vacuole using signals contained within the protein, occurring as part of autophagy, the process in which cells digest parts of their own cytoplasm.
Identifier: GO:0071211
Parent terms: is a protein targeting to vacuole; part of autophagy
